Transcription factor: THAP4 (THAP domain containing 4)
Species: Homo sapiens
Database: ChEA3 tissue library, upper GI
Content: genes co-expressed with the factor in samples of this tissue

Co-expressed genes (300):
CCT3, EIF3B, NSUN2, IRAK1, NSMF, RANGAP1, AEN, ENTR1, PPP1R26, EIF5A, UNC13D, ULBP3, YWHAG, CCT5, TSSK6, RP11-500M8.7, TSSK5P, MTSS2, GJA3, FAM53A, VAX2, RP11-603B24.2, HOXD11, RP11-262H14.5, NDOR1,
IQCJ-SCHIP1, FSCN1, CS, MYH9, ELAC2, LGALS3BP, SSU72L5, CAPN1, EIF4H, VAV2, RP11-550F7.1, USB1, EIF4G1, SLC9A3P2, SSU72L2, HDGF, TPD52L2, XRCC6P2, ANKRD52, SPR, TFDP1, CCAR2, HMX1, MARS1, PKM,
TIGD3, RP11-989E6.13, CCT6A, YBX1P2, VOPP1, SSTR5, ARF3, AL021546.6, KLK14, YBX1, NEK2P4, MSN, SRP9P1, EIF3C, FERMT1, HOXD13, FIBCD1, TEX19, EGFR, COL17A1, NUP210, ANXA2P1, FLII, HSPE1P3, FASN,
ADGRG1, ALX4, ATIC, RP11-343C2.11, SLC25A5P5, SLC39A1, CSE1L, SCD, KRT9, KRT8P14, MCM7, UBQLN4P1, PSPHP1, MYBL2, POTEF, AHCY, KRT8P13, POM121, CCT5P2, CTSZ, KCNJ5-AS1, ACTBP1, RP11-244F12.1, ALG1L6P, HOXC10,
GEMIN8P4, EEF1A1P16, SURF4, NRG1, PRNP, YTHDF1, NECAB2, CYP26C1, GOT2, PRPS1P2, CDH3, SENP3-EIF4A1, UGT1A3, PTPRU, LHX3, TLX1, MYOF, WNT3A, CPNE7, TPM3, FAM201B, ALDOA, MMP14, INHA, HNRNPAB,
SENP3, HSP90AB1, RP5-961K14.1, C1QL4, ATP5MF-PTCD1, GAPDHP69, SAPCD2, GAPDHP38, CRYBB2, HNRNPA3P12, DUSP5P1, YWHAZP2, LMNB1, RPS6KA4, LAMA5, KRT8P48, RAPGEF1, AGRN, SEPTIN9, PPIAP9, MRM1, ARHGDIA, PSMD2, PDIA3, ATP5F1B,
CHCHD2P8, PAX7, PFKP, GNB2, TAGLN2, PFN1, RANP1, RP11-146E13.5, MATN3, SPANXA1, SPANXA2, CAV1, OXCT2, TKT, HOXC13, SLC3A2, RP11-216L13.21, SPANXC, EIF4A1P7, RFWD3, SH2D2A, RPN2, G6PD, LMNA, KLK6,
ITGB4, UPF1, SHMT2, ABHD17AP4, HNRNPA3P10, TTLL12, SCAF1, TP53TG5, AC002985.3, MTX1LP, WNT7B, HTR6, TEKTIP1, MYO1E, CHRM4, RP11-61N20.3, PLEC, PCNPP1, NUCLEOLIN, ACTBP2, ZNF488, PADI3, BOP1, HOXD12, FOXM1,
NOP2, CCDC71, BNIP3P11, TVP23C-CDRT4, HNRNPA1P8, POTEKP, ACTG1P15, GAPDHP65, AJUBA, KHSRP, KRT18P28, ACTL8, AC090945.1, PGAM1, LAMP1, KRT8P7, SNRPFP1, PKMP5, UBQLN1, ZNF768, ESPNL, EFNA2, CHCHD2, EIF4A1P10, VSTM5,
KRT74, MYBBP1A, KLK9, ZC3H7B, CARM1, UCN2, GAPDHP58, HMGA1P1, IARS2, AC005336.4, RP11-447H19.1, UTP4, RNPEP, ANXA8, HSPD1P5, ACTB, ALYREF, RRS1, RP11-274B21.4, TOP1MT, CDC25B, KLK4, DIAPH1, PPAN-P2RY11, RP11-5P18.10,
ANXA2P3, NOLC1, OAS3, ELF4, ICMT, XPOT, GPC1, MFN2, LRFN4, RANP6, RP11-565P22.6, SNTA1, XRCC6, AZIN1, SLC1A5, TUBB2BP1, NACC1, KIRREL1, CHCHD2P2, POLR2A, RP11-571M6.15, XRCC6P5, AARS1, YWHAZP4, GAPDH,
NCAPD2, RP4-641G12.4, ZNF572, PTBP1, ATP1A1, CENPB, AC018641.7, KRT8P18, SCDP1, HSPA9, EEF1A2, ARTN, ITGA6, AC083899.3, EIF5AP4, SLC7A5, RP11-540B6.2, PXN, NKX1-2, SLC25A5, POLD2P1, RP11-598P20.3, ISY1-RAB43, TTC7A, MROH6
